PLC-gamma1 signalling
Homo sapiens, Harmonizome dataset Reactome Pathways 2014

Link: http://www.reactome.org/PathwayBrowser/#/R-HSA-167021
Set type: pathway

Genes (33):
PDE1C, GRK2, PRKACB, NGF, CAMK4, ADCY8, CALM1, PRKAR2B, PDE1B, ITPR3, ITPR1, PRKACG, PRKCE, CREB1, PRKACA, ADCY5, PRKCA, ADCY1, ADCY6, PRKCG, PRKCD, ADCY9, PRKAR2A, ADCY4, PRKAR1A,
ADCY2, ITPR2, ADCY3, PLCG1, PDE1A, ADCY7, PRKAR1B, NTRK1
